Gamma delta(γδ) T cell, Bone marrow
Homo sapiens, CellMarker 2.0

Cell Ontology: CL:0000798
Papers: Dysregulated hematopoiesis in bone marrow marks severe COVID-59. Cell discovery 2021 (PMID 34349096)
Tissue: Bone marrow
Condition: normal

Marker genes (2):
- TRDC (T cell receptor delta constant): experiment (PMID 34349096)
- TRGV9 (T cell receptor gamma variable 9): experiment (PMID 34349096)
